microRNA set: bone development
Species: Homo sapiens
Database: miEAA, miRPathDB GO Biological process mature

microRNAs (21):
- hsa-miR-101-3p
- hsa-miR-133a-3p
- hsa-miR-133b
- hsa-miR-182-5p
- hsa-miR-18a-5p
- hsa-miR-200b-3p
- hsa-miR-200c-3p
- hsa-miR-204-5p
- hsa-miR-205-5p
- hsa-miR-206
- hsa-miR-214-3p
- hsa-miR-218-5p
- hsa-miR-22-3p
- hsa-miR-223-3p
- hsa-miR-29a-3p
- hsa-miR-29b-3p
- hsa-miR-29c-3p
- hsa-miR-4517
- hsa-miR-574-3p
- hsa-miR-6826-5p
- hsa-miR-9-5p
